serine-type peptidase activity
Xenopus tropicalis, Gene Ontology annotations

Catalysis of the hydrolysis of peptide bonds in a polypeptide chain by a catalytic mechanism that involves a catalytic triad consisting of a serine nucleophile that is activated by a proton relay involving an acidic residue (e.g. aspartate or glutamate) and a basic residue (usually histidine).

Identifier: GO:0008236
Parent terms: is a peptidase activity; is a serine hydrolase activity
Child terms with annotated genes: serine-type endopeptidase activity (207); serine-type exopeptidase activity (9)
Aspect: molecular function
Evidence codes: IBA biological aspect of ancestor; IEA electronic annotation

Genes annotated directly: enables, IEA (29):
- apeh (acylaminoacyl-peptide hydrolase)
- dpepe (dipeptidase E)
- dpp10 (dipeptidyl-peptidase 10 (inactive))
- dpp4 (dipeptidyl-peptidase 4)
- dpp6 (dipeptidyl-peptidase 6)
- dpp8 (dipeptidyl-peptidase 8)
- dpp9 (dipeptidyl-peptidase 9)
- fap (fibroblast activation protein alpha)
- furin (furin, paired basic amino acid cleaving enzyme)
- immp1l (inner mitochondrial membrane peptidase subunit 1)
- immp2l (inner mitochondrial membrane peptidase subunit 2)
- LOC100493708 (inactive dipeptidyl peptidase 10-like)
- LOC100494977 (serine protease 23)
- mbtps1 (membrane bound transcription factor peptidase, site 1)
- pcsk1 (proprotein convertase subtilisin/kexin type 1)
- pcsk2 (proprotein convertase subtilisin/kexin type 2)
- pcsk4 (proprotein convertase subtilisin/kexin type 4)
- pcsk5 (proprotein convertase subtilisin/kexin type 5)
- pcsk6 (proprotein convertase subtilisin/kexin type 6)
- pcsk7 (proprotein convertase subtilisin/kexin type 7)
- pcsk9 (proprotein convertase subtilisin/kexin type 9)
- prep (prolyl endopeptidase)
- prepl (prolyl endopeptidase-like)
- prss12 (serine protease 12)
- prss23 (serine protease 23)
- rbp3 (retinol binding protein 3)
- tpp1 (tripeptidyl peptidase I)
- tpp2 (tripeptidyl peptidase 2)
- tysnd1 (trypsin like peroxisomal matrix peptidase 1)

Genes annotated directly: enables, IBA (32):
- cfi (complement factor I)
- hpn (hepsin)
- klkb1 (kallikrein B1)
- LOC100491119 (transmembrane protease serine 5)
- LOC100494613 (serine protease 27)
- LOC100495222 (transmembrane protease serine 9-like)
- LOC100495333 (serine protease 27)
- LOC100495541 (transmembrane protease serine 9)
- LOC101732036 (serine protease 27)
- LOC101733979
- LOC101734975 (prostasin)
- LOC105948396 (serine protease 27-like)
- LOC108648789 (prostasin)
- LOC108648818 (mucin-5AC)
- LOC116407645 (prostasin-like)
- LOC116407662 (serine protease 27-like)
- LOC116407686 (serine protease 27-like)
- LOC116407687 (serine protease 27-like)
- LOC116407688 (serine protease 33-like)
- LOC116407774 (serine protease 27-like)
- LOC548809 (uncharacterized LOC548809)
- LOC595077 (uncharacterized LOC595077)
- ovch2 (ovochymase 2)
- prss27 (serine protease 27 gene 1)
- prss27.3 (prov) (serine protease 27 gene 3 (provisional))
- prss29 (protease, serine, 29)
- prss36 (serine protease 36)
- prss8 (serine protease 8)
- prss8l.5 loc108703873 (serine protease 27-like gene 5)
- tmprss13 (transmembrane serine protease 13)
- tmprss4 (transmembrane serine protease 4)
- tpsg1 (tryptase gamma 1)

Further genes annotated to more specific terms (160):
LOC116408581, f10, ctrb2, LOC116412105, tmprss2.5, csmd2, try10, cela1.4, cfb, LOC116407647, LOC116408580, LOC100487784, LOC100497024, ctsg, LOC116411715, f7, gzmak, LOC100497408, st14, csmd1, LOC101732810, prss16, prss1, gzma, rhbdl3,
tmprss2, prss56, masp2, XB5758585, scpep1, LOC100485189, LOC100487305, LOC101730924, klk15, f2, csmd3, prss2, LOC100490933, cfd, proz, plat, f9, prss53, anos1, ela3b, LOC101733125, tmprss6, ovch1, LOC116408747, tmprss2.14,
LOC100498609, LOC116408790, plg, klk1, htra2, htra4, tmprss2.15, prss1.2, tpsab1, cpvl, LOC101732176, c1rl, LOC116410840, masp1, prss3, tmprss2.6, prss57l, prtn3l.2, LOC496623, LOC116407646, ctrb1.2, LOC101733035, cela1, ctsa, clpp,
prtn3, LOC100498532, c1r, htra1, LOC100498083, tmprss2.13, ctrb1, gzmh, sec11c, LOC105945797, tmprss9, lonp1, LOC101730988, tmprss12, cela3a, LOC101734670, cela1.6, hgf, LOC116407648, XB5767034, tmprss11f, prcp, ctrc, LOC108647852, corin,
tp63, tmprss3, cela3a.2, LOC496633, c2, LOC116408578, LOC100497505, hgfac, c1s, prss35, tmprss2.12, ctrb2.2, proc.2, lonp2, tmprss2.11, htra3, ctrl, LOC116412106, LOC101733280, LOC101731233, f12, tmprss2.2, XB5962685, cbl, LOC116408579,
LOC100490788, sec11a, rhbdl1, parl, LOC100487533, cela1.5, LOC116406450, rhbdf1, LOC116412104, acr.4, XB5723326, rhbdl2, XB987369, rhbdd1, tmprss2.7, tpsb2, mst1, rhbdd2, LOC100485347, LOC100494627, LOC116408674, acr.2, LOC116412071, LOC101732100, ovch2l,
proc, LOC116411577, LOC101730792, cela2a, tmprss15, LOC101734343, cela1.2, XB5892359, LOC116412122, LOC116408748
